# JAK3 (Janus kinase 3)

Organism: Homo sapiens
Source: KEA3, Cheng.KSIN library
Content: kinase-substrate interactions compiled by Cheng and colleagues

Substrates (5):
- PLD2 (phospholipase D2)
- SIGLEC10 (sialic acid binding Ig like lectin 10)
- STAT1 (signal transducer and activator of transcription 1)
- STAT5A (signal transducer and activator of transcription 5A)
- JAK1 (Janus kinase 1)
